protein neddylation
Schizosaccharomyces pombe, Gene Ontology annotations

Covalent attachment of the ubiquitin-like protein NEDD8 (RUB1) to another protein.

Identifier: GO:0045116
Synonyms: RUB1-protein conjugation
Parent terms: is a protein modification by small protein conjugation
Aspect: biological process
Evidence codes: IBA biological aspect of ancestor; IEA electronic annotation; IGI genetic interaction; ISS sequence or structural similarity

Genes annotated directly (5):
- uba3 (NEDD8-activating enzyme uba3): involved in, IEA; IBA
- ned8 (ubiquitin-like protein modifier for cullin Ned8): involved in, IGI with cul1 PMID:10880460; IBA
- knd1 (cullin-associated NEDD8-dissociated protein 1): involved in, ISS
- ubc12 (NEDD8-conjugating enzyme Ubc12): involved in, IBA; IEA
- uba5 (NEDD8-activating enzyme uba5): involved in, IEA; IBA
